List of genes involved in CCSK pathogenesis
Homo sapiens, Enrichr library Enrichr Users Contributed Lists 2020

Set type: gene lists contributed by users
Resource: https://maayanlab.cloud/Enrichr

Genes (10):
BCOR, CCND1, EGFR, EZH2, GLI1, PDGFRA, SHH, TCF21, WNT11, YWHAE
